PMC8756151-icu-63-107-s004.xls-down-regulated Overlapped-Genes Proteins
Homo sapiens, Enrichr library Rummagene signatures

Study: PMC8756151
Set type: gene sets mined from supplementary tables of open-access papers
Resource: https://rummagene.com/

Labelled down (753):
MIOX, UQCRH, XPNPEP2, IDH2, TOP2B, QPRT, PROM2, CAT, NPNT, PLS3, CA8, FXYD4, ALDH4A1, PLA2G4A, PCSK1N, SLC5A2, PKP4, TUB, COL4A3, MYLK3, LOXL4, FHOD3, HPGD, CGNL1, APEH,
USP46, IQGAP2, CMTM4, PLAU, WDR48, CDH16, FREM1, MPP7, MYOZ1, VPS13D, SHROOM3, NDUFS1, VWA5A, HS6ST2, OAT, FDFT1, ADH1A, CRABP1, SLC22A12, SELENBP1, ETNK2, CYCS, TEK, EVPL, ATP6V0D2,
DNAJC28, TBC1D4, DDAH1, PXK, CYS1, PCP4, MAP6, CHL1, KIF13B, KCNJ1, AP1M2, EPB41L5, PLA2R1, ALDH1A2, TMPRSS2, HSD11B1, ALDH1L1, UCHL1, SLC7A8, SH3GL2, NHSL1, GSTM5, ITGB6, SERPINA5, COL28A1,
APOOL, SLPI, BSPRY, MYH10, UQCRC1, ACSL4, NAV2, KIAA1210, OPHN1, GOT1, VAT1L, DLG2, GGH, NUDT6, DIO1, PHYHIPL, MATN2, SCUBE1, NAALADL2, PCYT2, FLRT3, CKB, AKR7L, GPD1L, TFCP2L1,
PSG7, SUCLA2, CPNE6, CST6, AMT, PBLD, GLB1, NPHS1, MTTP, SLC34A1, PAX8, PEPD, AGMAT, GALNT3, MCCC1, NAPEPLD, CDKN1C, ZHX3, HSPB6, ATP6V0A4, DSP, PALM3, DNAJC6, PTH1R, COLEC10,
TTC36, PDE1A, PSG6, ADH1C, ABLIM1, DNM3, DNAJC12, PHYHD1, PLEKHA6, CYP4A11, FBXO2, HPD, SCIN, PLCXD3, SDSL, PARD3B, CRHBP, SPINK1, CTH, CADM1, TJP3, PIGR, SVEP1, PC, SUCLG2,
PGM5, MRPL33, FAM169A, DHRS11, CORO2B, NCCRP1, DDN, SULT1A1, NCOA7, EPHX2, USP2, SORD, IGF2, ASS1, TMEM72, CA2, AFAP1L2, PRDM16, MAGI1, ASAP2, L2HGDH, ENPP6, ATP8B1, MBOAT2, CPS1,
SDHD, CYP27B1, VWA2, TNXA, CRYAA, SLC22A13, IGF2BP2, RDH12, PPP1R9A, KLHL14, ACSS3, SFXN2, CPM, SLC25A30, UGT3A2, COLEC12, GATM, EMX2, SCOC, MIPOL1, CRYL1, OXCT1, AKR1C1, RAP1GAP, CEACAM7,
GNAI1, SHISA3, ARHGAP8, AFMID, SLC5A11, ALAS1, AUH, PAFAH2, NEDD4L, NOS1, HECW1, SERAC1, WDFY2, OXNAD1, GPM6A, NAPSA, AKR7A3, ASRGL1, SLC12A1, HSPB7, KLC3, SLC25A15, BAG1, PDP2, SACK1F,
PCK1, GLOD5, DAG1, TRIM2, TAGLN3, HSD11B2, MAGI2, CCDC8, KLK6, PRKCQ, MAGI3, CFHR1, ITPR2, PAPPA, CSDC2, ADK, DCDC2, GSTM1, AGR2, BDH1, TFAP2A, EPS8L1, PEX7, PROM1, PFN2,
SULT1A2, CEACAM5, FRK, PRKCA, ALAD, ABCD3, LMO7, HACL1, NT5C1A, GPC4, ANK2, GOT2, CHDH, COL14A1, ACOX2, WLS, RDH11, CAMK2B, FBP1, ATP6V1G3, CNP, CCN2, L1CAM, PKIA, TTC39B,
NTN1, GPHN, MYO6, ACSM3, FAM110B, CYP51A1, MRGPRF, ERMP1, SULT1A3, NKIRAS1, CKMT1A, SLC22A6, DNAJC11, GCSH, ACSL6, ATP6V1B1, GSTM3, GCAT, PRR15, ENPP5, GRHL2, CRB2, FBXO21, PPL, OSBPL6,
GAS2, UQCRHL, MT2A, AMPH, ABCB1, RAB11FIP4, CR1, FRAS1, AKR1C3, CGN, MPP2, TOM1L2, CEACAM6, CFHR2, NNT, CRACD, MECOM, KCNJ16, REEP6, PIP4K2C, DUSP9, HIBCH, DEFB1, CR1L, SLC27A4,
UQCRFS1P1, DPEP1, RGN, AZGP1, DES, SYN2, SLIT2, ESRRG, GNG7, GPR155, DACH1, AQP2, SLC15A2, MSI2, FOLR1, DLD, ASPDH, TOM1L1, PALM, HADH, FAM89A, FOXC1, GABARAPL3, LAD1, RAB25,
NRK, PAIP2B, NR3C2, CENPV, FMO5, TM7SF2, S100A2, BSND, CRYM, ZNF385B, G6PC1, DCXR, CASR, SLC34A3, EPN3, AOX1, PHGDH, AGXT, SLC13A2, ITGA2, RASSF8, SLC25A29, ATE1, JUP, PALS1,
AKR1C2, AK3, SDC1, SPTBN2, CTSH, AKR1C4, AKAP5, SFXN5, STK33, KCNJ15, PDHB, GALM, LLGL2, KANK4, NOS1AP, ACSF2, SACK1B, PLEKHA7, MUC1, AQP1, IRS1, TMC4, RAB17, DDC, NFASC,
PLXNB1, PFKFB2, SACM1L, RBM47, ACOT11, WFDC2, MT1X, ERBB2, THSD7A, ITGA8, GLDC, SLC22A7, SULT1A4, SCCPDH, CPVL, HYAL1, UMOD, ADAP1, CALML3, ATP1B1, HOXB6, PSG1, EPCAM, PLEKHG3, PVALB,
CLDN7, LAMA2, PLEKHB2, CAND2, PSG9, DAO, IGFBP2, PTPN13, NINL, NAGS, MRPS6, ACADSB, ATP6V1G2, PSG8, CKMT2, ALDH1B1, SMTNL2, TNXB, PCK2, RBP2, CTDSPL, GLRX5, SRGAP3, ACOT2, ADAMTSL2,
ZNF503, PTPRD, GRB14, ADAMTSL1, ARHGAP24, MYL3, PSG3, COXFA4, APOH, PTGES, LRATD2, GRB7, OCLN, CALB1, ANXA9, PEBP1, COL4A5, SLC25A35, SAT2, MYO5B, FAM171A1, TBC1D24, MAOA, PLIN5, BPHL,
GRAMD1B, KCNJ10, SPHK2, OGDHL, GABARAPL1, GLS, CAB39L, ZDHHC3, CDH1, SLC9A3, OMA1, TUBB2A, THSD4, ACOT1, COBL, ANGPTL6, LPL, INPP5J, CBR1, EEIG1, ABAT, GULP1, PLCL1, UQCRFS1, ASB9,
SULT1C2, ENPP1, MMUT, PAH, CPEB3, GPT2, SMOC1, ATP6V1A, FABP1, FAM151A, NEGR1, HMGCS2, CYP24A1, C7, ICA1, FDX1, SUOX, CHN2, CLIC5, PLLP, SLC25A4, ACAT1, PCCA, CRABP2, TACSTD2,
ANK3, RHOF, PNP, LDHD, RALYL, DCN, IYD, NEBL, TUBAL3, LRBA, LAMC3, PGAM2, ANKRD2, CYFIP2, ANGPTL3, GMPR, ATP6V1H, STRBP, KLHDC7A, CEACAM1, UGT3A1, KRT7, EFHD1, ALDH5A1, MYH14,
TSPAN8, FMO4, KRT19, AGR3, SPOCK2, STRA6, CTNNAL1, MTMR10, NAP1L5, F11, HOMER1, MAN1C1, ECHS1, IRF6, CADPS2, ABCA8, NHSL3, SGPP1, SLC6A19, HAO2, TSPAN7, COL4A4, FECH, SGK2, ALDH6A1,
APOO, PDHA1, FAHD2A, LARS2, NCS1, CYP17A1, SLC12A3, HMGN5, NUDT4, HDAC11, CXCL12, GHITM, PTPN3, CYP4F3, CADM4, HAO1, ALDOB, DMRT2, MUC13, CR2, IGSF11, EHD3, CPXM1, PRKAR2A, FGF1,
PAPPA2, KLRG2, TFDP2, COL4A6, ACADM, SCPEP1, MOXD1, ACAA1, APOC3, VSNL1, SOD3, PIPOX, TSPAN6, CLMN, ALS2CL, PANK1, MMP7, MYO10, PSAT1, COBLL1, PTGDS, STXBP4, SEMA3B, WDR72, LDHB,
LTBP4, TMPPE, PTGR1, PODXL, ASAP3, PRKAR2B, SLC22A2, ACAD8, PTPRO, NDRG2, PPM1K, VEPH1, SLC36A2, SYNE2, TPD52L1, TSPYL5, RHCG, ESRP1, SLC22A8, HEATR5A, PFKM, RBP4, CLCNKA, DAAM1, PEBP4,
WASF3, LRRC19, ATP6V1C2, BCAM, KIF26B, ANXA3, AIF1L, HIGD1A, MARVELD3, ST14, DCAF11, SLC16A7, PKP3, ESRP2, PPM1H, TST, KCTD1, KL, WNT9B, CROT, CDS1, CPEB4, FREM2, AKR7A2, APOD,
COCH, CYP8B1, PHYH, CLCN5, BCKDHB, PLS1, CKM, AHCYL2, ACO1, MACROD2, FTCD, PCCB, PAWR, CLDN16, NTN4, SFRP1, ATP1A1, SLC47A2, CA4, SLC25A5, MPPED2, SLC16A2, AMBP, IGFBP5, GCH1,
LCN2, FAHD2B, SLC47A1, HSPA2, SETMAR, SLC44A4, TREH, COQ3, ADHFE1, PBX1, CYP4A22, TWSG1, CKMT1B, SORT1, PRKD1, PADI2, HIBADH, CHGB, ADH1B, ACP3, EPM2A, PLCG2, GPRC5A, SCUBE3, CNTN1,
MACROD1, CHGA, ALDH8A1, PPP1R1A, UXS1, USP53, MARVELD2, GJB1, SARDH, PLA2G4F, CYB5R2, CLCNKB, SLC16A10, CAPN5, CLDN10, PSG4, TGFBR3, HOXD8, TSPAN33, FERMT1, SLC23A1, NPHS2, GGT6, RAPGEF3, SLC13A3,
SUCLG1, DBT, MACROH2A2
